Relations of Homo sapiens FOXL1 in MSigDB transcription factor motif sets, through Pathway Commons

FOXL1 controls expression of ABCA1; ADGRB3; ADGRF1; ALKBH5; ALPL; ASIC2; ATP1B4; BAMBI; BCL11B; BEX2; BNC2; BRAF; BUB3; C12orf50; C12orf57; C17orf78; C8orf82; CACNA2D3; CADM1; CBX6; CCDC140; CCN2; CDAN1; CDC42EP3; CELF4.
FOXL1 controls expression of CGA; CH25H; CHCHD7; CLDN23; CLDN8; COL13A1; CPEB4; CRH; CSF3; CSNK1E; CSNK1G3; CTNNAL1; CXCL2; CXXC5; DENND4C; DMPK; DNAJA4; DRG1; DTNA; EFNA5; ELK3; ELMO1; EN1; EN2; EPCIP.
FOXL1 controls expression of EPN1; EPYC; ERRFI1; ETV5; EXD2; FBXO11; FEZ1; FGF9; FLOT1; FLRT3; FOXD3; FRMD4A; FST; GAL3ST4; GALNT1; GATA4; GDPD3; GOLGA1; GRM3; GTF2A1; HAND2; HCAR2; HCAR3; HESX1; HIVEP3.
FOXL1 controls expression of HMCN1; HOXA10; HOXA11; HOXB4; HOXC4; IBSP; IER3; IFNA10; IKZF2; IL17C; JUNB; KCNQ5; KCTD15; KRT84; KTN1; LCP2; LDOC1; LINC01138; LINC03122; LINC03124; LNPK; MAGED2; MGLL; MSL3; MSTN.
FOXL1 controls expression of NDST4; NEDD4; NEIL3; NEUROD2; NEUROD6; NFIB; NFRKB; NFYA; NIN; NOVA1; NPPB; NPVF; NRAS; NRG1; NTF3; OARD1; OGG1; OPA3; PABIR1; PACSIN3; PARP8; PAX3; PCDH11X; PCDH11Y; PCDHB6.
FOXL1 controls expression of PIAS1; PIK3C2A; PLAG1; PLEC; PMCH; PNPLA6; POGZ; POU2F1; PPP1CB; PPP2R2B; PREX2; PRKAG1; PRPF18; PRR34; PTCH1; PTF1A; PTGR3; RAB5B; RAB6C; RGMA; RHOB; RHOBTB1; RNF17; RP1; RTL9.
FOXL1 controls expression of RUNX2; SBF2; SCML1; SCUBE3; SDHD; SEL1L3; SEMA6D; SLC10A7; SLC25A51; SNCAIP; SOHLH2; SOX2; SPTB; SSBP3; SSH3; STOML2; STX19; SYT6; TAFAZZIN; TCEAL7; TCF7L2; TGFB2; TIMM8B; TNFSF15; TOGARAM2.
FOXL1 controls expression of TRIM8; TSHB; TSHZ3; TSPYL2; TWIST1; TYR; TYRO3; UBE2H; UBR1; UCKL1; VCP; VCPKMT; ZBTB18; ZBTB20; ZHX2.